Organism: Homo sapiens
Source: Enrichr library Rummagene kinases
Set type: gene sets mined from supplementary tables of open-access papers
Resource: https://rummagene.com/

Genes (19):
MRE11, TACC3, CNOT9, RAD51AP1, CCP110, PA2G4, KIF22, NCAPD2, TRA2B, RPA2, PRIM2, WEE1, POLA2, DIAPH3, EXOSC8, SPAG5, CDKN2A, HMGB2, MCM2

Gene set: PMC9537286-41598 2022 21159 MOESM2 ESM.docx-10-AURKB AURKB
Study: PMC9537286
